Organism: Homo sapiens
Source: CellMarker 2.0
Tissue: Urine
Condition: normal

Marker genes (3):
- FXYD3 (FXYD domain containing ion transport regulator 3): experiment (PMID 33531352)
- TSPAN1 (tetraspanin 1): experiment (PMID 33531352)
- PLAT (plasminogen activator, tissue type): experiment (PMID 33531352)

Cell type: Umbrella cell, Urine
Papers: Urinary Single-Cell Profiling Captures the Cellular Diversity of the Kidney. Journal of the American Society of Nephrology : JASN 2021 (PMID 33531352)
